EVI2A
Homo sapiens, miEAA, miRTarBase mature

microRNAs (7):
- hsa-miR-124-3p
- hsa-miR-26b-5p
- hsa-miR-329-3p
- hsa-miR-362-3p
- hsa-miR-5195-5p
- hsa-miR-551b-5p
- hsa-miR-8485
